Organism: Danio rerio
Source: ZFIN single-gene phenotypes, by affected structure or process
Aspect: biological process

Genes whose perturbation gives this phenotype (2):
- fitm2: (disrupted) WT + MO2-fitm2 ZDB-PUB-080102-2; (disrupted) WT + MO1-fitm2 ZDB-PUB-080102-2
- gpr142al: (disrupted) WT + MO1-gpr142al ZDB-PUB-080902-18; (decreased magnitude) WT + MO1-gpr142al ZDB-PUB-080902-18

Phenotype: lipid storage
The accumulation and maintenance in cells or tissues of lipids, compounds soluble in organic solvents but insoluble or sparingly soluble in aqueous solvents. Lipid reserves can be accumulated during early developmental stages for mobilization and utilization at later stages of development.
Identifier: GO:0019915
Synonyms: lipid retention; retention of lipids; sequestration of lipids; storage of lipids
Parent terms: is a nutrient storage
